# branched-chain amino acid metabolic process

Organism: Saccharomyces cerevisiae S288C
Source: Gene Ontology annotations
Aspect: biological process
Evidence codes: IEA electronic annotation

The chemical reactions and pathways involving amino acids containing a branched carbon skeleton, comprising isoleucine, leucine and valine.

Genes annotated directly (2):
- BAT1 (branched-chain-amino-acid transaminase BAT1): involved in, IEA
- BAT2 (branched-chain-amino-acid transaminase BAT2): involved in, IEA

Further genes annotated to more specific terms (24):
LEU9, PDC5, ARO10, ADH5, ADH3, PDC1, EHD3, SFA1, AAN1, ADH2, THI3, LPD1, MMF1, ILV3, LEU2, LEU1, ADH4, ILV1, ILV5, ILV6, PDC6, ILV2, ADH1, LEU4

Identifier: GO:0009081
Synonyms: branched chain family amino acid metabolism
Parent terms: is a amino acid metabolic process; is a carboxylic acid metabolic process
Child terms with annotated genes: L-leucine metabolic process (14); branched-chain amino acid biosynthetic process (13); branched-chain amino acid catabolic process (15)
